muscle structure development
Sus scrofa, Gene Ontology annotations

The progression of a muscle structure over time, from its formation to its mature state. Muscle structures are contractile cells, tissues or organs that are found in multicellular organisms.

Identifier: GO:0061061
Parent terms: is a animal gross anatomical part developmental process
Child terms with annotated genes: muscle organ development (84); somatic muscle development (1); muscle cell differentiation (122); myoblast differentiation (16)
Aspect: biological process
Evidence codes: IBA biological aspect of ancestor; IEA electronic annotation; ISS sequence or structural similarity

Genes annotated directly (4):
- CAPN3 (calpain 3): involved in, ISS
- FXR1 (FMR1 autosomal homolog 1): involved in, IEA
- HOXA2 (homeobox A2): involved in, IEA
- SVIL (supervillin): involved in, IEA

Genes annotated directly: involved in, IBA (6):
PDLIM2, PDLIM5, PDLIM4, PDLIM7, PDLIM3, PDLIM1

Further genes annotated to more specific terms (178):
ACTA1, ACTN2, ACTN3, ADAMTS15, ADAMTS5, ADGRB3, ADM, ALPK2, ALPK3, APLNR, ASB2, BIN1, BMP10, BMP2, CASQ1, CASQ2, CAV2, CCNT2, CD81, CD9, CFLAR, CHD2, CHRNA1, CHRNB1, CHRND,
CNTNAP1, COL6A1, CSRP1, CSRP2, CSRP3, DAG1, DES, DLL1, DLL4, DMD, DOCK1, DOCK5, DSP, DUSP29, DYSF, EDNRA, EDNRB, EFEMP2, EGR2, ENG, EPAS1, F1RTW1, FBXO40, FER1L5, FHL1,
FLII, FLNC, FOXH1, FOXL2, FOXP2, FRMD4B, GATA6, GLMN, GREM1, HAND1, HDGFL2, HES1, HEY2, HINFP, IRX3, ISL1, ITGB1, KDM1A, KDM6B, KLHL40, KLHL41, KRT19, KRT8, LEMD2, LMOD1,
LMOD2, LRP2, LRRC10, MAML1, MAPK12, MED1, MEF2A, MEF2C, MEGF10, MESP1, MKX, MRTFA, MRTFB, MSC, MSTN, MYBPC1, MYBPC2, MYBPC3, MYBPH, MYF5, MYF6, MYL3, MYL9, MYLK, MYLK2,
MYLK3, MYMK, MYMX, MYOCD, MYOD1, MYOG, MYOM1, MYOM2, MYOM3, MYORG, MYOZ1, MYOZ3, MYPN, NEB, NEBL, NEURL2, NKX2-5, NKX2-6, NOTCH1, NPHS1, NRAP, PDGFRA, PDGFRB, PGM5, PKP2,
PLEKHM3, POPDC1, POPDC2, POPDC3, POU4F1, PPP2R3A, PPP3CB, PRICKLE1, PROX1, PTGFRN, QKI, RB1, RHOA, RYR1, S1PR1, SCN11A, SCUBE1, SCUBE3, SDC1, SELENON, SEMA4C, SGCB, SHOX2, SIK1, SIX4,
SKI, SMAD4, SMAD7, SRF, STRA6, TBX18, TBX20, TBX5, TCF21, TCF7L2, TGFB1, TGFBR1, TMOD1, TMOD2, TMOD4, TNNC1, TNNI3, TNNT1, TNNT2, TRIM72, VPS54, VRK3, WNT3A, WT1, ZBTB42,
ZFPM1, ZFPM2, ZNHIT1
